Organism: Homo sapiens
Source: ChEA3 tissue library, hematopoietic
Content: genes co-expressed with the factor in samples of this tissue

Co-expressed genes (300):
RP11-665E10.3, HMGA1P7, FCF1P5, CYP2T3P, RP11-53M11.5, SALL2, ZNF300P1, CORT, LRRC46, TMEM178A, PSAT1P4, GALNT8, BMAL1, KAT5, ALOX15B, OR2L13, TSGA10IP, MRPS33P2, RPL5P14, MTATP6P26, SRSF9P1, AC019206.1, GATM, EIF4A1P8, RP11-183E9.2,
IGHVII-60-1, TRIM32, GAS2L1, PCDH12, RP11-762I7.5, CD99L2, CEP85, AVPR1B, RP11-56M3.1, PIGZ, RPL19P18, PEX5L, AVP, AC074338.4, KRT8P45, MCRIP2P1, ZNF671, GLYATL1B, ZNF502, GNRHR, AIG1, NDUFAF5, RP11-231N9.1, RP3-522P13.2, WDR13,
RP11-362F19.2, MTCO3P29, CNTN5, RP11-44N17.1, PHACTR2P1, PPP1R9A, RP11-176H8.1, METTL18, RNF212, KRT8P8, RPL23AP38, DNAJB12, UBOX5, DRC11, NUAK2, ZNF684, SSC4D, GBP1P1, TXNP3, EFCAB14, SIRAL1, FGF8, GCM1, AC003002.4, ZNF676,
PPM1N, MTHFD2P1, CELF5, SLC25A48, LMO3, SIMC1, KRT8P14, NOVA1, PTPN20, YEATS2, RPL23AP59, PLEKHB1, RP11-93O17.2, CTD-2062F14.2, RP4-814D15.1, PPIAP29, PLA2G4A, ZNF688, RP11-354K4.1, EMX2, RPL23AP8, PCNX2, CHST5, ZSWIM6, HMGN1P14,
PLEKHG4B, CTD-3030D20.1, RNF113B, PDCL3P4, ZNF585B, CYP51A1P2, CACNA1A, GABBR2, AC004386.4, RPS3AP46, BIN2P2, CSKMT, KCTD3, SPATA6, PARD6B, RP11-154D6.2, HMGB1P18, RIPK3, AC105402.2, SMTNL1, AC004985.12, SLC25A17, CELF4, CYP2T1P, AGAP12P,
ZNF75A, SIX3, SDC3, GOLGA8T, GLRXP3, AC010240.2, GJB7, MYO9A, ZNF66, TLE4, TMEM273, RP11-628J14.1, RPL12P26, DPP6, UCK1, ZNF232, BCDIN3D, RPSAP7, MTCO3P46, RP1-302D9.5, GRIA4, GU182354.3, CTB-147N14.7, ELOCP4, RPS17P14,
SLC25A1P2, RP5-1014O16.9, AC009947.2, RP13-359K18.1, FGFR3P1, CYP3A137P, DUX4L12, AC063956.1, AC063956.2, RP11-485B17.12, RCC2P2, AC006445.1, RP11-105L10.1, RP11-529J17.5, FXYD6P3, RP11-627K11.5, RP11-17E15.1, RP11-1236K1.11, AC005042.1, AC006499.9, AC007322.5, AC008622.1, AC008641.1, AC011380.1, AC012363.1,
AC016734.1, AC018902.1, AC022210.1, AC026449.1, AC055866.1, AC069499.1, AC073130.2, AC091304.1, AC098784.1, AC104581.1, AC105009.1, AC126407.1, AL049872.1, AL138751.1, AL158839.1, AL356135.1, AP001888.1, CR759815.1, CR847794.1, CT476828.15, CT476828.7, CT476828.8, CTD-2031P19.4, GU182354.5, GU182358.3,
HCG19P, IGHD1-1, IGHD1-14, IGHD1-20, IGHD1-26, IGHD1-7, IGHD1OR15-1A, IGHD1OR15-1B, IGHD2-21, IGHD4-11, IGHD4-17, IGHD4-23, IGHD4-4, IGHD4OR15-4A, IGHD4OR15-4B, IGHD5-12, IGHD5-18, IGHD5-24, IGHD5-5, IGHD5OR15-5A, IGHD5OR15-5B, IGHD6-13, IGHD6-19, IGHD6-25, IGHD6-6,
IGHD7-27, IGHV1OR16-2, IGHVIII-22-2, KRT18P53, NMTRS-TGA3-1, RP1-66C13.2, RP11-145M9.2, RP11-157B13.10, RP11-23E10.5, RP11-324E6.8, RP11-395E19.5, RP11-432M8.4, RP11-435I10.6, RP11-467N20.8, RP11-552E4.4, RP6-166C19.17, RP6-166C19.18, RP6-166C19.20, RP6-166C19.23, RPL41P5, TRBD1, TRDD1, TRDD2, TRDD3, TSPY16P,
USP9YP22, USP9YP24, WI2-1043J20.1, TSPY21P, AC087651.1, GS1-388B5.8, RP11-483E23.12, RP11-536P16.11, CH17-184J24.5, IGHVII-62-1, AC087499.8, RP11-507A3.1, CTD-2057D4.2, CT47A6, TRAPPC2P9, RP13-177J6.1, RP13-177J6.2, ELOCP17, AC010154.2, RP1-37N7.7, RP11-42I10.3, CTD-2579N5.4, ELOCP13, RP1-232L24.5, TSPY18P,
TSPY19P, RP5-1193P9.2, KRTAP9-11P, AC006335.10, RP4-608O15.3, CH17-223I5.7, AP000351.4, RP11-790L1.3, AL135842.1, RP11-153F5.2, KRTAP5-14P, AC013429.4, RP11-932O9.3, RP11-492L8.1, KSR1P1, RPS27AP14, RP1-202I21.3, PRAMEF28P, RP11-373F14.2, RP11-568A7.1, RP11-564H18.1, RP6-166C19.12, RP6-166C19.13, RP6-166C19.15, RP6-166C19.16

Transcription factor: PLAG1 (PLAG1 zinc finger)
